# positive regulation of smoothened signaling pathway

Organism: Rattus norvegicus
Source: Gene Ontology annotations
Aspect: biological process
Evidence codes: IBA biological aspect of ancestor; IDA direct assay; IEA electronic annotation; IMP mutant phenotype; ISO sequence orthology; ISS sequence or structural similarity

Any process that activates or increases the frequency, rate or extent of smoothened signaling.

Genes annotated directly (10):
- Isl1 (ISL LIM homeobox 1): involved in, IDA PMID:32544883
- Txndc15 (thioredoxin domain containing 15): involved in, ISS; IEA; ISO
- Ulk3 (unc-51 like kinase 3): involved in, ISS; IEA; ISO
- Scube1 (signal peptide, CUB domain and EGF like domain containing 1): acts upstream of or within, ISO | involved in, IEA
- Scube2 (signal peptide, CUB domain and EGF like domain containing 2): acts upstream of or within, ISO | involved in, IEA; ISO
- Gas1 (growth arrest-specific 1): acts upstream of or within, ISO | involved in, ISO
- Drc4 (dynein regulatory complex subunit 4): involved in, ISS; IBA; ISO
- Por (cytochrome p450 oxidoreductase): involved in, IMP PMID:19264869
- Scube3 (signal peptide, CUB domain and EGF like domain containing 3): acts upstream of or within, ISO | involved in, IEA
- Smo (smoothened, frizzled class receptor): acts upstream of or within, ISO | involved in, ISS; ISO

Genes annotated directly: involved in, ISO (13):
Setd7, Kif7, Kif3a, Ccdc66, Cibar1, Uchl5, Cyp27a1, Dyrk2, Tubd1, Boc, Smurf1, Tedc2, Sfrp1

Genes annotated directly: involved in, ISS; ISO (11):
- Armc9 (armadillo repeat containing 9)
- Ttc23 (tetratricopeptide repeat domain 23)
- Shh (sonic hedgehog signaling molecule)
- Cdon (cell adhesion associated, oncogene regulated)
- Arrb1 (arrestin, beta 1)
- Arrb2 (arrestin, beta 2)
- Pdcl (phosducin like)
- Grk2 (G protein-coupled receptor kinase 2)
- Rab34 (RAB34, member RAS oncogene family)
- Tmem216 (transmembrane protein 216)
- Mapk1 (mitogen activated protein kinase 1)

Genes annotated directly: acts upstream of or within, ISO (16):
Gorab, Chsy1, Ctnna1, Intu, Prrx2, Dync2h1, Skor2, Gpc3, Foxa1, Wnt9a, Foxa2, Prrx1, Ndst1, Fgf9, Ift172, Shox2

Genes annotated directly: involved in, IEA; ISO (10):
- Cdk1 (cyclin-dependent kinase 1)
- Tedc1 (tubulin epsilon and delta complex 1)
- Dcdc2a (doublecortin domain containing 2a)
- Dlg5 (discs large MAGUK scaffold protein 5)
- Hsd11b2 (hydroxysteroid 11-beta dehydrogenase 2)
- Stk36 (serine/threonine kinase 36)
- Hhat (hedgehog acyltransferase)
- Evc (EvC ciliary complex subunit 1)
- Smurf2 (SMAD specific E3 ubiquitin protein ligase 2)
- Ulk4 (unc-51 like kinase 4)

Identifier: GO:0045880
Synonyms: positive regulation of hedgehog signaling pathway; positive regulation of hh signaling pathway; positive regulation of smoothened signalling pathway; up regulation of smoothened signaling pathway; up-regulation of smoothened signaling pathway; upregulation of smoothened signaling pathway
Parent terms: is a regulation of smoothened signaling pathway; is a positive regulation of signal transduction
Regulates: positively regulates smoothened signaling pathway
